sodium channel regulator activity
Xenopus laevis, Gene Ontology annotations

Binds to and modulates the activity of a sodium channel.

Identifier: GO:0017080
Parent terms: is a ion channel regulator activity
Child terms with annotated genes: sodium channel inhibitor activity (2)
Aspect: molecular function
Evidence codes: IEA electronic annotation; ISS sequence or structural similarity

Genes annotated directly (2):
- fgf13.L (fibroblast growth factor 13 L homeolog): enables, ISS
- tmem168.S (transmembrane protein 168 S homeolog): enables, ISS

Genes annotated directly: enables, IEA (4):
- scn3b.S (sodium channel, voltage gated, type III beta subunit S homeolog)
- scn3b.L (sodium channel, voltage gated, type III beta subunit L homeolog)
- scn1b.L (sodium channel, voltage gated, type I beta subunit L homeolog)
- scn1b.S (sodium channel, voltage gated, type I beta subunit S homeolog)

Further genes annotated to more specific terms (2):
nedd4l.L nedd4l.S
